Organism: Homo sapiens
Source: Harmonizome dataset GO Molecular Function Annotations 2015
Set type: molecular function

Genes (43):
TEFM SLX4 APLF DNA2 TATDN2 ENDOV DNASE1L3 MBD4 NEIL3 OGG1 FEN1 DNASE2 ERCC5 TATDN3 RAD51C DNASE2B XRCC3 DNASE1L1 NEIL2 RBBP8 DNASE1L2 APEX2 DICER1 ZRANB3 TATDN1
NTHL1 HMGA2 MUS81 FAN1 ALKBH1 APEX1 GEN1 RAD50 DNASE1 NEIL1 MRE11 SMUG1 ERCC1 DCLRE1C RPS3 SETMAR EXO1 ERCC4

Set: endodeoxyribonuclease activity
Catalysis of the hydrolysis of ester linkages within deoxyribonucleic acid by creating internal breaks. (Gene Ontology, GO_0004520)
Link: http://amigo.geneontology.org/amigo/term/GO:0004520
